microRNA set: NONMMUG035984
Species: Mus musculus
Database: miEAA, NPInter precursor

microRNAs (2):
mmu-mir-200b, mmu-mir-374b
